alveolar soft part sarcoma
Homo sapiens, Alliance of Genome Resources disease annotations

A soft tissue cancer that is a slow growing tumor of an unknown origin that effects children and effects young adults.

Identifier: DOID:4239
Synonyms: adult alveolar soft part sarcoma; ASPS; childhood alveolar soft part sarcoma; pediatric alveolar soft part sarcoma
Parent terms: is a sarcoma; is a skeletal muscle cancer; is a Muscle Tissue Neoplasms
Evidence codes: IAGP association of genotype and phenotype

Associated genes (1):
- ASPSCR1 (ASPSCR1 tether for SLC2A4, UBX domain containing): implicated, IAGP
